Organism: Canis lupus familiaris
Source: Gene Ontology annotations
Aspect: biological process
Evidence codes: IEA electronic annotation

Genes annotated directly (2):
- PRKN (parkin RBR E3 ubiquitin protein ligase): involved in, IEA
- RAB40B (RAB40B, member RAS oncogene family): involved in, IEA

Further genes annotated to more specific terms (11):
ARAP1, ARHGAP28, ARHGEF18, CGNL1, DLC1, INPP5K, MYOC, PHLDB2, RHPN1, RHPN2, WASF2

GO term: negative regulation of actin filament bundle assembly
Any process that stops, prevents, or reduces the frequency, rate or extent of the assembly of actin filament bundles.
Identifier: GO:0032232
Synonyms: down regulation of actin filament bundle formation; down-regulation of actin filament bundle formation; downregulation of actin filament bundle formation
Parent terms: is a regulation of actin filament bundle assembly; is a negative regulation of cytoskeleton organization; is a negative regulation of supramolecular fiber organization
Regulates: negatively regulates actin filament bundle assembly
Child terms with annotated genes: negative regulation of stress fiber assembly (11)
